Carney-Stratakis syndrome ORPHA:97286
Homo sapiens, Enrichr library Orphanet Augmented 2021

Set type: genes associated with a disease
Resource: http://www.orphadata.org/

Genes (101):
- MLX (MAX dimerization protein MLX)
- PSMA5 (proteasome 20S subunit alpha 5)
- SDHC (succinate dehydrogenase complex subunit C)
- NAA20 (N-alpha-acetyltransferase 20, NatB catalytic subunit)
- MDH2 (malate dehydrogenase 2)
- MRPS18B (mitochondrial ribosomal protein S18B)
- TMX2 (thioredoxin related transmembrane protein 2)
- EIF3I (eukaryotic translation initiation factor 3 subunit I)
- UQCRH (ubiquinol-cytochrome c reductase hinge protein)
- COX8A (cytochrome c oxidase subunit 8A)
- NDUFA1 (NADH:ubiquinone oxidoreductase subunit A1)
- LAMTOR5 (late endosomal/lysosomal adaptor, MAPK and MTOR activator 5)
- MRPL40 (mitochondrial ribosomal protein L40)
- NDUFS3 (NADH:ubiquinone oxidoreductase core subunit S3)
- TIMM17A (translocase of inner mitochondrial membrane 17A)
- COX5B (cytochrome c oxidase subunit 5B)
- SMIM30 (small integral membrane protein 30)
- NDUFB4 (NADH:ubiquinone oxidoreductase subunit B4)
- NDUFS2 (NADH:ubiquinone oxidoreductase core subunit S2)
- HADHA (hydroxyacyl-CoA dehydrogenase trifunctional multienzyme complex subunit alpha)
- PSMB7 (proteasome 20S subunit beta 7)
- MRPS35 (mitochondrial ribosomal protein S35)
- MRPL24 (mitochondrial ribosomal protein L24)
- COX7A2 (cytochrome c oxidase subunit 7A2)
- UQCR10 (ubiquinol-cytochrome c reductase, complex III subunit X)
- VDAC3 (voltage dependent anion channel 3)
- ATP5F1B (ATP synthase F1 subunit beta)
- COX6B1 (cytochrome c oxidase subunit 6B1)
- PSMA2 (proteasome 20S subunit alpha 2)
- HAX1 (HCLS1 associated protein X-1)
- UQCRQ (ubiquinol-cytochrome c reductase complex III subunit VII)
- FH (fumarate hydratase)
- ANXA7 (annexin A7)
- HADHB (hydroxyacyl-CoA dehydrogenase trifunctional multienzyme complex subunit beta)
- CIAO2A (cytosolic iron-sulfur assembly component 2A)
- NDUFAB1 (NADH:ubiquinone oxidoreductase subunit AB1)
- NDUFB5 (NADH:ubiquinone oxidoreductase subunit B5)
- NDUFA12 (NADH:ubiquinone oxidoreductase subunit A12)
- SUCLG1 (succinate-CoA ligase GDP/ADP-forming subunit alpha)
- SDHB (succinate dehydrogenase complex iron sulfur subunit B)
- SLC25A5 (solute carrier family 25 member 5)
- ALDH9A1 (aldehyde dehydrogenase 9 family member A1)
- COA6 (cytochrome c oxidase assembly factor 6)
- PSMB1 (proteasome 20S subunit beta 1)
- DLD (dihydrolipoamide dehydrogenase)
- UQCRC1 (ubiquinol-cytochrome c reductase core protein 1)
- DAP3 (death associated protein 3)
- PSMC2 (proteasome 26S subunit, ATPase 2)
- PRDX3 (peroxiredoxin 3)
- KGD4 (alpha-ketoglutarate dehydrogenase subunit 4)
- UQCRC2 (ubiquinol-cytochrome c reductase core protein 2)
- HINT1 (histidine triad nucleotide binding protein 1)
- TXN2 (thioredoxin 2)
- TIMMDC1 (translocase of inner mitochondrial membrane domain containing 1)
- LACTB2 (lactamase beta 2)
- COXFA4 (cytochrome c oxidase associated subunit FA4)
- MDH1 (malate dehydrogenase 1)
- TMEM14C (transmembrane protein 14C)
- MRPS10 (mitochondrial ribosomal protein S10)
- MMADHC (metabolism of cobalamin associated D)
- UQCRFS1 (ubiquinol-cytochrome c reductase, Rieske iron-sulfur polypeptide 1)
- NDUFV2 (NADH:ubiquinone oxidoreductase core subunit V2)
- GPN3 (GPN-loop GTPase 3)
- COX4I1 (cytochrome c oxidase subunit 4I1)
- NDUFB9 (NADH:ubiquinone oxidoreductase subunit B9)
- TOMM6 (translocase of outer mitochondrial membrane 6)
- ATP5PF (ATP synthase peripheral stalk subunit F6)
- MTCH2 (mitochondrial carrier 2)
- ATP5PO (ATP synthase peripheral stalk subunit OSCP)
- MRPS7 (mitochondrial ribosomal protein S7)
- NDUFAF1 (NADH:ubiquinone oxidoreductase complex assembly factor 1)
- PSMA1 (proteasome 20S subunit alpha 1)
- MRPL18 (mitochondrial ribosomal protein L18)
- ATP5MF (ATP synthase membrane subunit f)
- ATP5F1C (ATP synthase F1 subunit gamma)
- MRPL15 (mitochondrial ribosomal protein L15)
- SDHD (succinate dehydrogenase complex subunit D)
- PSMB3 (proteasome 20S subunit beta 3)
- TMEM14B (transmembrane protein 14B)
- LTAP1 (lipid transport auxiliary protein 1)
- COPZ1 (coat protein complex I subunit zeta 1)
- CHCHD4 (coiled-coil-helix-coiled-coil-helix domain containing 4)
- SMIM26 (small integral membrane protein 26)
- NDUFB3 (NADH:ubiquinone oxidoreductase subunit B3)
- ATP5PB (ATP synthase peripheral stalk-membrane subunit b)
- GRPEL1 (GrpE like 1, mitochondrial)
- ACAT1 (acetyl-CoA acetyltransferase 1)
- MRPL33 (mitochondrial ribosomal protein L33)
- MRPS15 (mitochondrial ribosomal protein S15)
- TIMM23 (translocase of inner mitochondrial membrane 23)
- TMEM126A (transmembrane protein 126A)
- VDAC2 (voltage dependent anion channel 2)
- NDUFC1 (NADH:ubiquinone oxidoreductase subunit C1)
- ATP5MC3 (ATP synthase membrane subunit c locus 3)
- PSMB6 (proteasome 20S subunit beta 6)
- NDUFB6 (NADH:ubiquinone oxidoreductase subunit B6)
- MRPL16 (mitochondrial ribosomal protein L16)
- ECHS1 (enoyl-CoA hydratase, short chain 1)
- NDUFA8 (NADH:ubiquinone oxidoreductase subunit A8)
- EIF3K (eukaryotic translation initiation factor 3 subunit K)
- GHITM (growth hormone inducible transmembrane protein)
